# DEAF1 (DEAF1 transcription factor)

Organism: Homo sapiens
Source: TFLink, small-scale evidence

Targets (2):
- GDF5 (growth differentiation factor 5): inferred by curator [TRRUST]; PMID 29087512, 24861163
- HTR1A (5-hydroxytryptamine receptor 1A): inferred by curator [TRRUST]; PMID 14507979, 29087512
